Organism: Homo sapiens
Source: ChEA3 tissue library, colon
Content: genes co-expressed with the factor in samples of this tissue

Co-expressed genes (300):
LIN52, METTL6, ZNF430, SLC4A1AP, C12orf60, ZNF557, FAM151B, GRK4, ST8SIA5, SLC35D4, PDCD6IPP2, SLC25A30, MOBP, SCN11A, CCDC148, ZNF286B, ACTR3B, LDHAL6A, ZNHIT3, GPR137C, CATSPERG, CORIN, ZNF555, RCN2, NWD1,
LRGUK, FER, DNAH2, ZNF563, DNAH12, ETFBKMT, ANKRD18B, NPHP1, GRM6, ADCY10, CMSS1, ATP8B3, MTRFR, AMN1, VWA3A, RAD9B, FBXW12, TTL, ZNF630, FCF1, C2orf81, EML6, LDHC, DRC3, CTCFL,
SPATA6L, CDIN1, PLEKHD1, BTBD7P1, CFAP251, NCMAP, MEIOC, ZNF780A, KLHL7, CLLU1, PINLYP, RPS4XP5, FBXO24, ZIK1P1, DRC8, CTD-2206N4.4, ZNF674, RILPL1, CASP14, ZNF714, CDK4P1, KCNJ14, UNC13C, RGSL1, SCRG1,
DRC7, ABCB9, SLC5A5, ZNF99, TEX35, HRH4, METTL8, TBC1D7, ATAD3C, KCNH5, ACBD7, ZNF37A, RP11-484L7.2, RP11-583F2.1, ZKSCAN3, FBXW10, LCMT2, KIR3DX1, COA8, CTD-2062F14.2, KIN, UQCRHL, PDZD9, SLC22A11, CEP44,
CFAP107, RP11-462B18.1, PABPC1P11, SNTG1, PDE12, BEND2, DNAI7, SEPTIN12, IQCF3, DEPDC4, SCD5, USP26, POTEI, EFCAB10, ZNF285, DSTYK, LINC02898, TLL2, PLA2G2C, ANGPT4, DMC1, FBXO15, CIMIP5, DNTTIP2, A2ML1,
MCF2L2, SRD5A1, RBM28, GRM7, SLC22A2, UNC45B, CTD-2568A17.1, SYCP1, TMC2, AP003068.18, ERVW-1, XRCC2, ZFP42, PLA2G4D, KARS1P3, SLC22A25, KCNA7, NYAP2, C2orf92, L2HGDH, CFAP221, ADGRD2, GLB1L3, TOGARAM2, CCDC40,
ADAMTS16, YWHAQP5, MTO1, LCLAT1, CTD-3105H18.14, AOX3P, GRK7, ORC6, CCDC144CP, CACNB4, EEF1AKMT3, NXNL2, RP11-58E21.1, EFCAB5, ITGB3BP, DYNAP, GOLGA8IP, SLFN12L, SPRED3, SPTLC3, CFAP206, CHRM5, PHAF1, AP006285.1, AP006285.2,
MED17, RP11-444E17.6, PCDHA9, CRPPA, RP11-484L7.1, EIF4E, TCAF2, BPIFC, PAAF1, PNPLA1, CCDC169, VWA5B1, ZNF37BP, RP11-294O2.1, RP5-1063M23.3, LMOD3, NPHS1, CNDP1, AP002962.1, TPH2, SLC24A2, EPPIN, LUZP2, GALR1, PPP5D1P,
PGBD2, MROH2B, CRYBB2P1, DNAH10, OR11A1, CDH7, STK31, NOX5, SNX31, BCO2, NPFFR1, CMC2, MORN3, RPL21P135, WHAMMP2, SRARP, CCDC144A, HTRA4, CFAP69, SLC1A6, SLIRP-OT1, CDC20B, GBP1P1, THAP6, TRAPPC3L,
GPR157, DENND2C, DPF2, AC008132.13, DNMT3A, CYP3A43, CHRNB4, GABRR3, GS1-124K5.2, NTRK3, CCDC77, CD300LD, PXYLP1, ARMC10, RP5-1000K24.2, TFAP4, CTD-2554C21.2, NEB, GVQW1, RNFT2, GADL1, PKD1L2, RBM22P2, MTCO3P21, AGBL1,
APELA, THEM4, OPRM1, CACNA1A, KIAA2012, FAM120C, POLN, ZYG11A, RP11-386I23.1, OR4A49P, AC008072.1, DNAH11, CALN1, CYP46A1, TMEM68, CFAP92, MYPN, RP11-809N15.3, KCTD1, PGBD4, ABRAXAS1, LINC00933, FGF13, CATSPER2P1, RP11-762H8.2,
RP11-111M22.2, DNAJC28, AC026248.1, BP-21201H5.1, PCDHA4, EFCAB6, CCDC30, SLITRK5, KIF6, ZNF826P, ZC3H11D, RP11-451G4.2, CEP126, RP11-1016B18.1, MCOLN3, ZNF619, PPM1K, FAR2P1, SPATA31A7, AC000367.1, STRC, ZFR2, STKLD1, LRTM3, ZNF471

Transcription factor: ZNF425 (zinc finger protein 425)
